Organism: Homo sapiens
Source: Enrichr library Rummagene transcription factors
Set type: gene sets mined from supplementary tables of open-access papers
Resource: https://rummagene.com/

Genes (12):
ADORA2A, ADRA1B, C1GALT1, CHRFAM7A, CHRNA7, COL6A2, CPB2, CTNNA3, EFNA1, GNAI2, GRIA2, GRM1

Set: PMC3102637-1471-2105-12-99-S2.XLSX-11 Sigpathways In AA P 0 001-Unnamed 22 TEAD1
Study: PMC3102637
